Human rhinovirus A7 3D
Homo sapiens, Enrichr library Virus-Host PPI P-HIPSTer 2020

Set type: human proteins that interact, or are predicted to interact, with a virus or viral protein
Resource: http://phipster.org/

Genes (14):
- TP53 (tumor protein p53)
- NPM1 (nucleophosmin 1)
- CUL1 (cullin 1)
- SKP1 (S-phase kinase associated protein 1)
- SUMO2 (small ubiquitin like modifier 2)
- H4C1 (H4 clustered histone 1)
- STAT3 (signal transducer and activator of transcription 3)
- GRB2 (growth factor receptor bound protein 2)
- CDK2 (cyclin dependent kinase 2)
- YWHAZ (tyrosine 3-monooxygenase/tryptophan 5-monooxygenase activation protein zeta)
- CUL3 (cullin 3)
- UBC (ubiquitin C)
- APP (amyloid beta precursor protein)
- YWHAG (tyrosine 3-monooxygenase/tryptophan 5-monooxygenase activation protein gamma)
